Organism: Schizosaccharomyces pombe
Source: Gene Ontology annotations
Aspect: biological process
Evidence codes: IMP mutant phenotype

Genes annotated directly (5):
- fas2 (fatty acid synthase alpha subunit Fas2): involved in, IMP PMID:8769419
- ept1 (CDP-alcohol phosphatidyltransferase class-I family protein): involved in, IMP PMID:36695178
- cut6 (acetyl-CoA/biotin carboxylase): involved in, IMP PMID:8769419
- skp1 (SCF ubiquitin ligase complex subunit Skp1): involved in, IMP PMID:15147872
- ptp4 (phosphatidate cytidylyltransferase Ptp4): involved in, IMP PMID:36695178

GO term: mitotic nuclear membrane biogenesis
A process in which the nuclear inner or outer membrane is synthesized, aggregates, and bonds together during mitotic nuclear division.
Identifier: GO:0101026
Synonyms: nuclear membrane biogenesis involved in mitotic nuclear division
Parent terms: is a membrane organization; is a nuclear membrane biogenesis; is a mitotic cell cycle process; part of mitotic nuclear division
